Organism: Mus musculus (genes given as human orthologs)
Source: Harmonizome dataset ChEA Transcription Factor Binding Site Profiles
Set type: transcription factor binding site profile
Association: gene-transcription factor binding site profile associations from low-throughput or high-throughput transcription factor functional studies
Measurement: association by data aggregation

Genes (1703):
A2M, AASDH, ABCA2, ABCB11, ABCC10, ABCC5, ABCC6, ABHD17B, ABRA, ABTB2, ACADSB, ACBD3, ACKR4, ACOT9, ACOXL, ACTG1, ACTR3, ACTRT3, ACVR1C, ACYP2, ADAM12, ADAM20, ADAM21, ADAM24P, ADAM32,
ADAMDEC1, ADAMTSL4, ADARB2, ADAT2, ADCY10, ADCY5, ADD3, ADGRG7, ADI1, ADIPOQ, ADORA3, ADPRH, ADRA1B, ADRB1, AFG2A, AFM, AGA, AGAP1, AGBL2, AGBL3, AGFG1, AGGF1, AGO4, AGR2, AGTR1,
AHCYL2, AHI1, AICDA, AIG1, AIM2, AKAP19, AKIP1, AKIRIN1, AKR1C4, AKR7A2, AKT1, ALAS2, ALB, ALDH1A2, ALMS1, ALOXE3, AMBN, AMD1P2, AMELX, AMFR, ANAPC10, ANGPT1, ANK3, ANKAR, ANKEF1,
ANKRD28, ANKRD34B, ANKRD49, ANKS4B, ANP32A, AP3B1, AP4B1, AP5M1, APC, APOBEC2, APOOL, AQP11, ARAF, ARF1, ARGLU1, ARHGAP39, ARHGAP6, ARID4B, ARIH1, ARL5B, ARL6, ARMCX1, ARMCX2, ARR3, ARRDC2,
ARRDC4, ASB5, ASIC5, ASPA, ASTE1, ATAD2, ATG3, ATG4A, ATIC, ATL2, ATOH7, ATP11B, ATXN2L, ATXN7, AXIN1, AZI2, B2M, B3GALNT1, B3GALT2, B3GAT3, B3GNT5, BACH2, BAG4, BAMBI, BAP1,
BARHL1, BARX1, BATF, BBS12, BCHE, BCL6, BCOR, BHLHE22, BIRC2, BIRC3, BLMH, BLVRA, BMI1, BMP2, BMP5, BMPER, BNC1, BOLL, BORCS7, BPHL, BRCC3, BRD1, BRF2, BRI3, BRMS1L,
BROX, BRSK2, BSPRY, BTBD1, BUB3, C12orf60, C16orf46, C16orf78, C19orf18, C1GALT1C1, C1QTNF2, C1R, C20orf96, C21orf91, C3orf52, C4orf33, C5orf24, C6orf118, C6orf62, C9orf43, CA1, CA2, CA3, CABLES1, CACHD1,
CACNA1B, CACNA1D, CACNA2D1, CALB1, CALCR, CALM3, CAMK2B, CARF, CARNMT1, CASP1, CASQ2, CAVIN4, CBL, CBR4, CBX4, CBX5, CCDC125, CCDC127, CCDC172, CCDC174, CCDC178, CCDC3, CCDC54, CCDC73, CCDC77,
CCDC82, CCDC88A, CCER1, CCL20, CCL7, CCNA2, CCNJ, CCNY, CCP110, CCR3, CCR9, CD14, CD200R1, CD200R1L, CD209, CD247, CD3E, CDC14B, CDC42EP3, CDC50A, CDCP1, CDH1, CDH22, CDH4, CDK11B,
CDK14, CDK16, CDKAL1, CDKL4, CDNF, CEBPB, CELF1, CENPC, CENPP, CENPT, CEP131, CFAP184, CFAP20, CFAP95, CFH, CFL2, CGA, CGAS, CGGBP1, CGRRF1, CHD6, CHIA, CHM, CHN1, CHRAC1,
CHRM2, CHST9, CHUK, CISD2, CLCA4, CLCC1, CLDN17, CLDN18, CLDN2, CLEC1A, CLEC3A, CLEC4D, CLIP2, CLK2, CLK4, CLMB, CLPP, CLVS1, CMAHP, CMTM6, CNDP2, CNGB3, CNNM1, CNNM3, CNR1,
CNTN4, COBL, COG7, COL10A1, COL3A1, COL4A5, COL5A2, COLEC10, COMMD2, COMMD8, COPA, COPRS, COQ2, COX11, COX18, COX8C, CP, CPA3, CPB1, CPN1, CPNE3, CPOX, CPSF7, CRB1, CREB3L2,
CREBRF, CREBZF, CRIPT, CRISP2, CRISPLD1, CRLS1, CROT, CRTAP, CRYGB, CSDE1, CSN3, CSNK1G1, CSNK1G3, CSNK2A1, CSPG5, CST3, CST8, CSTF2T, CTBP1, CTLA4, CTNND2, CTSG, CTTNBP2, CUL1, CUL4A,
CUTC, CWC15, CXCL9, CYB5R2, CYBB, CYC1, CYP17A1, CYP2C8, CYP2C9, CYP7A1, CYRIB, CYSLTR2, CYYR1, DAB2IP, DAD1, DAG1, DAZAP1, DCAF12L1, DCAF12L2, DCAF17, DCDC1, DCLK2, DCN, DCTN4, DCUN1D1,
DDI2, DDX3Y, DENND5B, DFFA, DGKK, DHX30, DIO2, DIO3, DIPK1C, DLC1, DLX2, DLX4, DMC1, DMD, DMGDH, DMTF1, DNA2, DNAAF11, DNAAF6, DNAJB4, DNAJC16, DNAJC24, DNM1L, DNTTIP1, DNTTIP2,
DOCK4, DOHH, DONSON, DPH6, DPM1, DRAM2, DRP2, DSC3, DST, DTNBP1, DTWD1, DTX2, DUS4L, DUSP28, DYNC1LI1, DYNC2I1, DYNC2LI1, DYNLT3, DYRK1A, DZIP1L, E2F8, EAF2, EDA2R, EDEM1, EDRF1,
EEA1, EEF1AKMT1, EEF1B2, EEF1E1, EEF2K, EFCAB9, EGFR, EGLN2, EGR1, EGR2, EHMT1, EID2, EIF1AY, EIF2S3, EIF3B, EIF4A2, EIF4G2, EIF4H, ELAPOR2, ELAVL2, ELOA, EMC4, EMC7, EN2, ENAM,
ENDOD1, ENPP6, EPB41L3, EPB41L4A, EPC2, EPHA7, EPHB6, EPM2A, EQTN, ERG28, ERICH3, ERMN, ESD, ESR1, ESR2, ESRRG, ETV5, EXO5, EXOSC9, EXT1, F8, F8A1, F9, FABP1, FABP2,
FAM114A1, FAM149B1, FAM170A, FAM204A, FAM3C, FAM76B, FAM91A1, FASLG, FASTKD1, FBLN2, FBXL4, FBXL5, FBXL7, FBXO33, FBXO34, FBXO4, FBXO7, FBXO8, FBXW8, FCAMR, FEM1B, FER, FGB, FGD4, FGF14,
FGFBP3, FHAD1, FILIP1L, FJX1, FLYWCH2, FMR1NB, FNBP1L, FNBP4, FNDC3B, FOXE1, FOXN2, FOXO1, FRMD8, FSHB, FURIN, FUT8, FUT9, FXR1, FXYD1, FZD3, FZD6, G6PC2, GAB3, GABARAPL1, GABPA,
GALNT1, GALNT12, GATAD1, GBE1, GCA, GCH1, GCK, GDAP1, GDF10, GEMIN8, GFM2, GFRAL, GGNBP2, GIN1, GIPC3, GJA3, GJA9, GJC1, GK5, GLCCI1, GLCE, GLIPR1L2, GLRA2, GLRA3, GLRX3,
GLTPD2, GLUD1, GLYCAM1, GLYR1, GMDS, GMPS, GNA11, GNA12, GNAO1, GNAQ, GNAZ, GNG10, GNG4, GNG5, GNL3, GOLPH3L, GOLT1B, GORAB, GOSR2, GPAA1, GPAT4, GPC5, GPCPD1, GPHN, GPR119,
GPR171, GPR174, GPR21, GPR34, GPR37, GPR85, GPR87, GPRASP1, GPRIN1, GPS1, GPSM1, GREM2, GRIK2, GRIN2D, GRM5, GRSF1, GSTO1, GSTO2, GTF2A1L, GTF2H5, GUF1, GULP1, GYPA, GZMH, H1-5,
H2BC17, H2BC6, H3-3B, H3C11, H3C3, H4C12, H4C2, H4C3, H4C4, H4C6, HACD1, HACE1, HARBI1, HASPIN, HBS1L, HDGF, HEATR5A, HEPH, HERC3, HIBADH, HIC2, HID1, HIF1A, HINT1, HIPK3,
HLA-E, HMGN3, HMX3, HOMER1, HOOK1, HOOK2, HOXA13, HP1BP3, HPS3, HRAS, HRH4, HS3ST3B1, HSD3B1, HSF1, HSFY2, HSPE1, HTR1A, HTRA1, HUNK, HYCC1, HYOU1, IAPP, IARS2, ICMT, ICOS,
IFI16, IFNA13, IFNA14, IFNA4, IFNA5, IFNA6, IFNGR2, IFT57, IFT74, IGBP1, IGFBP3, IGFBPL1, IGSF11, IK, IKBKG, IL10, IL12RB2, IL17D, IL20RB, IL33R, IMMP1L, IMMP2L, IMPACT, IMPG1, INIP,
INPP5A, INSIG2, INSM2, INTS1, INTS10, INTS15, IPO5, IRAK1BP1, IRF5, IRX4, ISL1, ITFG2, ITGA9, ITGB3BP, ITPRID2, JAG1, JAG2, JAM2, JCHAIN, JOSD1, KBTBD12, KBTBD2, KBTBD3, KCNAB1, KCNB1,
KCND3, KCNJ16, KCNJ6, KCNK15, KDM5D, KDM6A, KHDC3L, KHDRBS2, KIF15, KIF5A, KIN, KLF11, KLF12, KLF13, KLHL1, KLHL24, KLHL31, KLHL5, KLRC2, KNOP1, KRTAP13-2, KRTAP16-1, KRTAP6-1, KRTAP6-2, KRTAP9-1,
L3MBTL4, LANCL2, LANCL3, LARP6, LARP7, LCE5A, LENG8, LEO1, LEP, LETM2, LHFPL6, LIF, LIFR, LILRB4, LIN28B, LIPF, LIPT2, LMBRD1, LMLN, LMNB1, LMOD2, LNPK, LOC100505841, LOC100652824, LONRF3,
LORICRIN, LPAR6, LPCAT1, LPCAT4, LPGAT1, LRATD1, LRIF1, LRIT2, LRRC1, LRRC19, LRRC28, LRRC4, LRRC58, LRRC8A, LRRN1, LRRTM2, LSG1, LTAP1, LUM, LY96, LYPD3, LYPD6B, MAB21L2, MACROD2, MAD2L1,
MAFA, MAGED2, MAGI1, MAN1A1, MAP2, MAP3K5, MAPK10, MAPK8IP1, MAPK9, MARCHF8, MARVELD2, MATCAP2, MBD3L2, MBL2, MBP, MBTPS2, MCC, MCM8, MCM9, ME2, MED30, MED7, MESD, METAP1, METTL13,
METTL21C, METTL24, METTL27, MFAP3L, MFN1, MGA, MGAT2, MGAT5B, MGLL, MIA2, MIB1, MICB, MINPP1, MLST8, MME, MMUT, MND1, MOB1A, MOGAT1, MORN2, MOS, MOXD1, MPC1, MPC2, MPLKIP,
MREG, MRGPRX1, MRGPRX2, MRPL1, MRPL17, MRPL57, MRPS23, MRS2, MS4A10, MS4A13, MSTN, MTBP, MTFR2, MTHFD2, MTMR2, MTNAP1, MTNR1A, MTSS1, MUC15, MUC19, MYBL1, MYBPC1, MYEF2, MYH8, MYL6B,
MYO1E, MYO3A, MYOC, NAA10, NAB1, NAE1, NAGPA, NALCN, NAMPT, NBN, NCAPG2, NCS1, NDP, NDUFA12, NDUFB3, NEK10, NELL2, NEMP2, NEO1, NEU4, NEXN, NFATC1, NFIB, NFIL3, NGLY1,
NIPA1, NIT2, NKTR, NKX2-6, NKX6-2, NMBR, NME7, NMT2, NOL10, NOP58, NOX3, NPAS2, NPLOC4, NPNT, NPVF, NPY6RP, NR1H5P, NRAS, NRG4, NRIP1, NRROS, NSDHL, NSF, NSL1, NSMCE2,
NSMCE3, NT5C1B, NTAQ1, NTS, NUCKS1, NUP160, NUP210, NUP43, NUPR1, NUSAP1, NXF2, NXPE2, OARD1, OCEL1, OCLN, OGN, OLAH, OLFML2B, OR10A2, OR10A3, OR10A5, OR10AG1, OR10G2, OR10G7, OR10G9,
OR10J1, OR11G2, OR11H4, OR12D2, OR12D3, OR13C3, OR13G1, OR14C36, OR14J1, OR1A1, OR1B1, OR1D2, OR1J1, OR1J2, OR1L6, OR1N2, OR1Q1, OR2A12, OR2A14, OR2AG1, OR2AG2, OR2AK2, OR2B6, OR2D3, OR2F1,
OR2H2, OR2K2, OR2L13, OR2M3, OR2M5, OR2T4, OR2Y1, OR3A2, OR3A3, OR4A15, OR4A16, OR4A47, OR4A5, OR4C11, OR4C13, OR4C15, OR4C3, OR4C45, OR4C46, OR4C6, OR4D2, OR4D5, OR4E2, OR4K2, OR4M1,
OR4N2, OR4Q3, OR51B2, OR51E2, OR51F2, OR51G2, OR51S1, OR52A5, OR52B6, OR52E2, OR52E8, OR52I2, OR52N2, OR56A3, OR56A4, OR56B1, OR56B4, OR5A1, OR5AC2, OR5B17, OR5B21, OR5B3, OR5D14, OR5D16, OR5H14,
OR5H2, OR5I1, OR5K1, OR5K3, OR5K4, OR5L2, OR5M1, OR5M11, OR5M3, OR5M8, OR5M9, OR5P2, OR5P3, OR5T2, OR5V1, OR6B1, OR6C1, OR6C3, OR6C6, OR6C65, OR6C68, OR6C75, OR6C76, OR6N1, OR7A17,
OR7C1, OR7E24, OR7G3, OR8A1, OR8B12, OR8B4, OR8D1, OR8D4, OR8G1, OR8G2P, OR8H1, OR8H2, OR8I2, OR8K1, OR9G4, OR9I1, OR9Q2, ORC4, OSBPL10, OSBPL2, OSTM1, OTUD6B, OVOS2P, OXA1L, P2RX5,
P2RY12, P3H1, PABPC5, PAFAH1B1, PAK5, PALS1, PALS2, PAQR9, PARP11, PARP12, PAXX, PBX1, PBXIP1, PCBP1, PCBP2, PCDH18, PCDHB10, PCDHB11, PCDHB14, PCDHB15, PCDHB17P, PCDHB18P, PCDHB4, PCDHB5, PCDHB7,
PCDHGA9, PCDHGB1, PCDHGB2, PCLO, PCSK1N, PCSK7, PDC, PDCD11, PDCD6IP, PDE1A, PDE1C, PDE4D, PDGFA, PDHA2, PDIK1L, PDLIM5, PDS5B, PDXP, PDZRN3, PELI1, PELI2, PFN4, PGBD1, PGBDF, PGCKA1,
PGGT1B, PHB1, PHC3, PHF21A, PHF6, PHKB, PHLDA2, PHOSPHO2, PHTF1, PHTF2, PI4K2A, PI4KB, PIAS3, PIAS4, PIGL, PIGQ, PIGU, PIH1D2, PIK3C2A, PIK3CA, PIP4P1, PIP4P2, PIWIL4, PKDREJ, PKIG,
PKN1, PKNOX2, PLA2G12A, PLCE1, PLCG1, PLD5, PLEKHB1, PLEKHF2, PLN, PLSCR1, PLXNA1, PM20D2, PMEPA1, PMPCA, PMPCB, PNKD, POC1B, POGLUT3, POGZ, POLR1A, POLR2B, POLR3E, PON2, POP1, POP4,
PORCN, POT1, POU1F1, POU3F4, PPBP, PPM1B, PPM1L, PPP1R12A, PPP1R1C, PPP1R21, PPP2R1A, PPP2R5A, PPP3CB, PRB1, PRDX3, PREP, PRH1, PRICKLE1, PRIMA1, PRKAA1, PRKAB2, PRKCE, PRKCSH, PRKD3, PRKDC,
PRKN, PRKRA, PROSER2, PRPSAP2, PRSS1, PRSS3, PRTG, PSD3, PSMA2, PSMC2, PSMC3, PSMD2, PSMF1, PSPC1, PTBP3, PTDSS2, PTEN, PTGES2, PTGR3, PTH1R, PTPMT1, PTPN2, PTPN4, PTPRO, PTX3,
PURA, PURB, PUS10, PUS7, PXT1, QKI, R3HDM1, RAB21, RAB33A, RAB6A, RAB9A, RABGAP1, RABL3, RAC1, RAI2, RALGPS2, RANBP17, RANBP9, RAP1GDS1, RAP2B, RARS2, RASEF, RASSF6, RAX, RBBP6,
RBM26, RBM41, RBMS2, RBP4, RCOR2, RCOR3, RECK, REEP5, REG1A, REP15, REPIN1, REPS1, RERG, REXO2, RFX3, RFX6, RGS1, RHAG, RHBDL3, RHOBTB3, RHOV, RICTOR, RIN3, RIOX1, RIOX2,
RIPPLY1, RLIG1, RLN1, RNASE6, RNF115, RNF128, RNF133, RNF146, RNF149, RNF170, RNF182, RNF4, ROCK2, RPGR, RPL10A, RPL26, RPL30, RPL7L1, RPP38, RPRM, RPS19BP1, RPS20, RPS27, RPS27L, RPS6KA6,
RPUSD2, RSBN1, RTCA, RTL3, RTN4, RWDD1, S100A9, S100G, SAA2, SALL3, SANBR, SAP30, SARAF, SASH3, SASS6, SBSPON, SCAF11, SCAND1, SCN1B, SCPEP1, SDF4, SDSL, SEC16B, SEC22B, SEC23B,
SEH1L, SEM1, SEMA6D, SEPSECS, SEPTIN12, SEPTIN7, SEPTIN8, SERBP1, SERF1A, SERINC1, SERPINA3, SERPINA5, SERPINB12, SERPINB7, SERPINB8, SERPIND1, SERPINI2, SERTAD4, SESN1, SETD5, SETDB1, SFTPA1, SGMS1, SH3GL1, SH3GLB2,
SHISA3, SHOC1, SHOX2, SHROOM3, SIAH1, SIDT2, SKIC8, SLAMF1, SLC10A4, SLC12A1, SLC12A2, SLC13A4, SLC15A2, SLC16A1, SLC17A1, SLC17A2, SLC17A6, SLC22A23, SLC25A12, SLC25A16, SLC25A26, SLC25A3, SLC25A36, SLC25A46, SLC26A7,
SLC29A4, SLC30A4, SLC30A8, SLC35A3, SLC35E3, SLC35E4, SLC38A9, SLC39A12, SLC45A2, SLC4A7, SLC5A7, SLC6A13, SLC6A17, SLC7A11, SLC7A13, SLC7A4, SLC7A8, SLC8A1, SLC9B1, SLCO6A1, SLF1, SLFN12L, SLITRK4, SLITRK5, SLITRK6,
SLX4IP, SMAD2, SMAP1, SMAP2, SMARCA1, SMARCA5, SMARCC2, SMARCE1, SMC3, SMC6, SMCHD1, SMCP, SMOC1, SMPDL3A, SNCA, SNRNP200, SNRNP48, SNRPE, SNX13, SNX16, SNX18, SNX25, SNX33, SOCS6, SOWAHA,
SP3, SPAG16, SPAG5, SPAG9, SPART, SPATA16, SPATA4, SPATA9, SPATS2L, SPG7, SPICE1, SPOCK3, SPPL2B, SPRR1B, SPRR2E, SPRR2F, SPRR3, SPRY3, SPTA1, SPTBN1, SRARP, SREK1, SRP54, SRSF11, SRSF6,
SSR1, SSR3, ST6GALNAC2, ST6GALNAC3, ST8SIA4, STAG1, STAG2, STARD3NL, STARD6, STARD8, STIL, STK11, STK17B, STK24, STK31, STK38L, STK39, STMN2, STX17, STX19, STXBP1, STYXL2, SUCNR1, SULT1E1, SUMO3,
SUV39H1, SYCP1, SYN3, SYNJ2, SYT1, SYT4, SYT9, SYTL5, TAAR1, TAAR2, TAAR6, TAAR8, TAAR9, TACC1, TACC2, TACO1, TADA2A, TAF11, TAF6L, TAF7, TAF7L, TAF9, TAF9B, TAGLN3, TANC1,
TAS2R10, TAS2R14, TAS2R16, TAS2R3, TAS2R31, TAS2R39, TAS2R42, TAS2R60, TATDN2, TBC1D10A, TBC1D12, TBC1D20, TBCA, TBL1XR1, TBP, TBX18, TBX22, TBX4, TCAIM, TCEAL8, TCEAL9, TCERG1, TCHHL1, TCIM, TCP11,
TCP11X2, TDG, TEAD4, TECRL, TEKT2, TENM1, TERB1, TES, TESMIN, TEX12, TEX13A, TEX15, TEX47, TFAP2D, TFB1M, TFG, TGFA, THEMIS, THOC1, THYN1, TIAM1, TICRR, TIGAR, TIPARP, TIPIN,
TJP1, TK2, TKTL1, TLCD4, TLE1, TLR7, TM2D1, TM9SF3, TMED3, TMEM107, TMEM126A, TMEM163, TMEM167A, TMEM185A, TMEM260, TMEM266, TMEM268, TMEM42, TMEM9B, TMOD3, TMPRSS11D, TMPRSS11E, TMPRSS11F, TMPRSS15, TMTC1,
TMTC4, TMX3, TNFAIP8, TNMD, TNPO1, TOMM34, TOR1AIP1, TP53BP1, TP53I11, TP63, TPRG1L, TPRN, TRAF3, TRIM13, TRIM23, TRIM31, TRIM38, TRIM59, TRIM8, TRIQK, TRMT1, TRMT10C, TRMT11, TRO, TRPS1,
TRPV6, TSFM, TSHB, TSNAX, TSPAN13, TSPAN14, TSPAN6, TTC14, TTC3, TTC32, TTC34, TTC39C, TTN, TUBGCP2, TUSC1, TXNL1, TXNRD3, TYR, TYRP1, UAP1L1, UBA6, UBAC2, UBAP2, UBASH3B, UBB,
UBE2D1, UBE2F, UBE2J1, UBE2K, UBE3C, UBE4B, UBIAD1, UBP1, UBQLN4, UBQLNL, UBR3, UBTD1, UBTD2, UCHL5, UCK1, UFL1, UGT2A2, UGT2B10, UGT2B7, UHMK1, UIMC1, UNC5A, UQCRB, UQCRFS1, URGCP,
USB1, USP1, USP14, USP2, USP26, USP44, USP7, USP9X, USPL1, UTP6, UTS2B, UTY, UXT, VAPA, VAV3, VCAM1, VCPKMT, VDAC3, VEGFC, VEPH1, VEZF1, VIP, VN1R1, VN1R4, VNN1,
VNN3P, VPS13A, VPS37A, VPS41, VPS54, VSIG4, VSTM2B, VTA1, VTCN1, VTI1B, WAC, WDR11, WDR13, WDR31, WDR33, WDR36, WDR45, WDR45B, WDR53, WDR91, WNK1, WNT9A, WSB2, XCR1, XIAP,
XKR6, XPO4, XPO5, XRCC1, YAP1, YIPF5, YIPF7, YTHDF1, YWHAB, ZBTB18, ZBTB24, ZBTB39, ZBTB40, ZC2HC1A, ZC3H11A, ZC3H6, ZCCHC7, ZCCHC8, ZCCHC9, ZDHHC15, ZFAND6, ZFHX4, ZFTA, ZFX, ZG16,
ZHX1, ZIC5, ZKSCAN8, ZMAT1, ZMIZ1, ZMPSTE24, ZMYND11, ZNF207, ZNF217, ZNF239, ZNF280C, ZNF282, ZNF354C, ZNF365, ZNF474, ZNF567, ZNF606, ZNF613, ZNF638, ZNF646, ZNF654, ZNF692, ZNF771, ZNF830, ZNRF2,
ZPBP, ZRANB1, ZWINT

Set: RCOR1-19997604-NEURONS-MOUSE
Study: PMID:19997604
